# CERF complex

Organism: Rattus norvegicus
Source: Gene Ontology annotations
Aspect: cellular component
Evidence codes: IBA biological aspect of ancestor; IEA electronic annotation; ISO sequence orthology; ISS sequence or structural similarity

An ISWI complex that contains an ATPase subunit of the ISWI family (specifically SNF2L in mammals, which contain two ISWI homologs) and a CECR2 homolog. In mammals, CERF is involved in regulation of transcription from RNA polymerase II promoters.

Genes annotated directly (4):
- Luzp1 (leucine zipper protein 1): part of, ISS; ISO
- Cecr2 (CECR2, histone acetyl-lysine reader): part of, IEA; IBA; ISO
- Smarca1 (SNF2 related chromatin remodeling ATPase 1): part of, IEA; ISO
- Smarca5 (SNF2 related chromatin remodeling ATPase 5): part of, IEA; ISO

Identifier: GO:0090537
Parent terms: is a ISWI-type complex
